Organism: Homo sapiens
Source: miEAA, miRWalk GO mature

microRNAs (37):
- hsa-miR-100-5p
- hsa-miR-101-3p
- hsa-miR-103a-3p
- hsa-miR-1236-3p
- hsa-miR-128-3p
- hsa-miR-129-5p
- hsa-miR-130a-3p
- hsa-miR-140-3p
- hsa-miR-141-3p
- hsa-miR-148b-3p
- hsa-miR-17-5p
- hsa-miR-181a-5p
- hsa-miR-181c-5p
- hsa-miR-192-5p
- hsa-miR-193b-3p
- hsa-miR-194-5p
- hsa-miR-19a-3p
- hsa-miR-19b-3p
- hsa-miR-200c-3p
- hsa-miR-204-5p
- hsa-miR-20a-5p
- hsa-miR-21-5p
- hsa-miR-215-5p
- hsa-miR-26b-5p
- hsa-miR-302c-3p
- hsa-miR-324-3p
- hsa-miR-324-5p
- hsa-miR-331-3p
- hsa-miR-335-5p
- hsa-miR-363-3p
- hsa-miR-378a-3p
- hsa-miR-7-5p
- hsa-miR-877-5p
- hsa-miR-92a-3p
- hsa-miR-93-3p
- hsa-miR-93-5p
- hsa-miR-940

microRNA set: GO0001946 lymphangiogenesis
